# Increased intracranial pressure

Organism: Homo sapiens
Source: Human Phenotype Ontology gene annotations

An increase of the pressure inside the cranium (skull) and thereby in the brain tissue and cerebrospinal fluid.

Genes with this phenotype in their diseases (89):
- AKT1 (AKT serine/threonine kinase 1): Meningioma (ORPHA:2495, occasional)
- ALK (ALK receptor tyrosine kinase): Large/giant congenital melanocytic nevus (ORPHA:626, occasional)
- ALX4 (ALX homeobox 4): Non-syndromic sagittal craniosynostosis (ORPHA:35093, occasional)
- ANTXR1 (ANTXR cell adhesion molecule 1): GAPO syndrome (ORPHA:2067, occasional)
- ARID2 (AT-rich interaction domain 2): Coffin-Siris syndrome 6 (OMIM:617808, 1/1)
- ATM (ATM serine/threonine kinase): Familial colorectal cancer Type X (ORPHA:440437, frequent)
- BAP1 (BRCA1 associated deubiquitinase 1): Meningioma (ORPHA:2495, occasional)
- BMPR1A (bone morphogenetic protein receptor type 1A): Familial colorectal cancer Type X (ORPHA:440437, frequent)
- BRAF (B-Raf proto-oncogene, serine/threonine kinase): Large/giant congenital melanocytic nevus (ORPHA:626, occasional); Craniopharyngioma (ORPHA:54595, occasional)
- BRCA2 (BRCA2 DNA repair associated): Familial colorectal cancer Type X (ORPHA:440437, frequent)
- C4A (complement C4A (Chido/Rodgers blood group)): Behçet disease (ORPHA:117, occasional)
- CASR (calcium sensing receptor): Autosomal dominant hypocalcemia (ORPHA:428, occasional)
- CCM2 (CCM2 scaffold protein): Familial cerebral cavernous malformation (ORPHA:221061, frequent)
- CCND1 (cyclin D1): Von Hippel-Lindau disease (ORPHA:892, very rare)
- CCR1 (C-C motif chemokine receptor 1): Behçet disease (ORPHA:117, occasional)
- CD4 (CD4 molecule): Whipple disease (ORPHA:3452, occasional)
- CHEK2 (checkpoint kinase 2): Familial colorectal cancer Type X (ORPHA:440437, frequent)
- CSPP1 (centrosome and spindle pole associated protein 1): Joubert syndrome with Jeune asphyxiating thoracic dystrophy (ORPHA:397715, occasional)
- CTNNB1 (catenin beta 1): Craniopharyngioma (ORPHA:54595, occasional)
- CTSK (cathepsin K): Pycnodysostosis (ORPHA:763, very rare)
- DKK1 (dickkopf Wnt signaling pathway inhibitor 1): Arnold-Chiari malformation type I (ORPHA:268882, frequent)
- ELMO2 (engulfment and cell motility 2): primary intraosseous venous malformation (OMIM:606893, 3/5)
- EPCAM (epithelial cell adhesion molecule): Lynch syndrome (ORPHA:144, frequent)
- ERAP1 (endoplasmic reticulum aminopeptidase 1): Behçet disease (ORPHA:117, occasional)
- ERF (ETS2 repressor factor): craniosynostosis 4 (OMIM:600775, 9/26)
- FAS (Fas cell surface death receptor): Behçet disease (ORPHA:117, occasional)
- FGFR1 (fibroblast growth factor receptor 1): Non-syndromic metopic craniosynostosis (ORPHA:3366, very rare)
- FGFR2 (fibroblast growth factor receptor 2): Saethre-Chotzen syndrome (ORPHA:794, occasional); Pfeiffer syndrome type 3 (ORPHA:93260, occasional); Crouzon syndrome (ORPHA:207, frequent); 1 more
- FGFR3 (fibroblast growth factor receptor 3): Saethre-Chotzen syndrome (ORPHA:794, occasional); Muenke syndrome (ORPHA:53271, frequent); Crouzon syndrome-acanthosis nigricans syndrome (ORPHA:93262, frequent); 1 more
- FREM1 (FRAS1 related extracellular matrix 1): Non-syndromic metopic craniosynostosis (ORPHA:3366, very rare)
- GALC (galactosylceramidase): Infantile Krabbe disease (ORPHA:206436, occasional)
- GALK1 (galactokinase 1): galactokinase deficiency (OMIM:230200, occasional)
- GNA11 (G protein subunit alpha 11): Autosomal dominant hypocalcemia (ORPHA:428, occasional)
- HLA-B (major histocompatibility complex, class I, B): Behçet disease (ORPHA:117, occasional)
- IFNGR1 (interferon gamma receptor 1): Behçet disease (ORPHA:117, occasional)
- IFT172 (intraflagellar transport 172): Bardet-Biedl syndrome 20 (OMIM:619471, 1/1)
- IL10 (interleukin 10): Behçet disease (ORPHA:117, occasional)
- IL12A (interleukin 12A): Behçet disease (ORPHA:117, occasional)
- IL12A-AS1 (IL12A antisense RNA 1): Behçet disease (ORPHA:117, occasional)
- IL23R (interleukin 23 receptor): Behçet disease (ORPHA:117, occasional)
- IRF4 (interferon regulatory factor 4): Whipple disease (ORPHA:3452, occasional)
- KIAA0586 (KIAA0586): Joubert syndrome with Jeune asphyxiating thoracic dystrophy (ORPHA:397715, occasional)
- KLRC4 (killer cell lectin like receptor C4): Behçet disease (ORPHA:117, occasional)
- KRAS (KRas proto-oncogene, GTPase): Lynch syndrome (ORPHA:144, frequent)
- KRIT1 (KRIT1 ankyrin repeat containing): Familial cerebral cavernous malformation (ORPHA:221061, frequent)
- L1CAM (L1 cell adhesion molecule): Hydrocephalus with stenosis of the aqueduct of Sylvius (ORPHA:2182, very frequent)
- LRP5 (LDL receptor related protein 5): Osteosclerosis-developmental delay-craniosynostosis syndrome (ORPHA:178377, occasional)
- MEFV (MEFV innate immunity regulator, pyrin): Behçet disease (ORPHA:117, occasional)
- MLH1 (mutL homolog 1): Lynch syndrome (ORPHA:144, frequent)
- MSH2 (mutS homolog 2): Lynch syndrome (ORPHA:144, frequent)
- MSH6 (mutS homolog 6): Lynch syndrome (ORPHA:144, frequent)
- MUTYH (mutY DNA glycosylase): Familial colorectal cancer Type X (ORPHA:440437, frequent)
- NF2 (NF2, moesin-ezrin-radixin like (MERLIN) tumor suppressor): Meningioma (ORPHA:2495, occasional)
- NLRP3 (NLR family pyrin domain containing 3): Muckle-Wells syndrome (OMIM:191900, 1/1); CINCA syndrome (ORPHA:1451, very frequent)
- NPAT (nuclear protein, coactivator of histone transcription): Familial colorectal cancer Type X (ORPHA:440437, frequent)
- NRAS (NRAS proto-oncogene, GTPase): Large/giant congenital melanocytic nevus (ORPHA:626, occasional)
- PDCD10 (programmed cell death 10): Familial cerebral cavernous malformation (ORPHA:221061, frequent)
- PDE4D (phosphodiesterase 4D): PDE4D haploinsufficiency syndrome (ORPHA:439822, occasional); acrodysostosis 2 with or without hormone resistance (OMIM:614613, 2/4)
- PDGFB (platelet derived growth factor subunit B): Meningioma (ORPHA:2495, occasional)
- PIK3CA (phosphatidylinositol-4,5-bisphosphate 3-kinase catalytic subunit alpha): Meningioma (ORPHA:2495, occasional); Lynch syndrome (ORPHA:144, frequent); Familial cerebral cavernous malformation (ORPHA:221061, frequent)
- PMS1 (PMS1 homolog 1, mismatch repair system component): Lynch syndrome (ORPHA:144, frequent)
- PMS2 (PMS1 homolog 2, mismatch repair system component): Lynch syndrome (ORPHA:144, frequent)
- POLD1 (DNA polymerase delta 1, catalytic subunit): Familial colorectal cancer Type X (ORPHA:440437, frequent)
- POLE (DNA polymerase epsilon, catalytic subunit): Familial colorectal cancer Type X (ORPHA:440437, frequent)
- PRF1 (perforin 1): familial hemophagocytic lymphohistiocytosis 2 (OMIM:603553, 1/1)
- PSAP (prosaposin): Infantile Krabbe disease (ORPHA:206436, occasional)
- PTEN (phosphatase and tensin homolog): Cowden syndrome (ORPHA:201, occasional); Lhermitte-Duclos disease (ORPHA:65285, very frequent)
- RAF1 (Raf-1 proto-oncogene, serine/threonine kinase): Large/giant congenital melanocytic nevus (ORPHA:626, occasional)
- RPS20 (ribosomal protein S20): Familial colorectal cancer Type X (ORPHA:440437, frequent)
- SEMA4A (semaphorin 4A): Familial colorectal cancer Type X (ORPHA:440437, frequent)
- SMARCB1 (SWI/SNF related BAF chromatin remodeling complex subunit B1): Meningioma (ORPHA:2495, occasional)
- SMARCE1 (SWI/SNF related BAF chromatin remodeling complex subunit E1): Meningioma (ORPHA:2495, occasional)
- SMO (smoothened, frizzled class receptor): Meningioma (ORPHA:2495, occasional)
- SNORD118 (small nucleolar RNA, C/D box 118): Leukoencephalopathy with calcifications and cysts (ORPHA:542310, occasional)
- SOST (sclerostin): sclerosteosis 1 (OMIM:269500); craniodiaphyseal dysplasia, autosomal dominant (OMIM:122860)
- SOX5 (SRY-box transcription factor 5): Large/giant congenital melanocytic nevus (ORPHA:626, occasional)
- STAT4 (signal transducer and activator of transcription 4): Behçet disease (ORPHA:117, occasional)
- SUFU (SUFU negative regulator of hedgehog signaling): Meningioma (ORPHA:2495, occasional)
- TCF12 (transcription factor 12): Non-syndromic bicoronal craniosynostosis (ORPHA:35099, frequent)
- TERT (telomerase reverse transcriptase): Meningioma (ORPHA:2495, occasional)
- TGFBR2 (transforming growth factor beta receptor 2): Lynch syndrome (ORPHA:144, frequent)
- TLR4 (toll like receptor 4): Behçet disease (ORPHA:117, occasional)
- TRAF7 (TNF receptor associated factor 7): Meningioma (ORPHA:2495, occasional)
- TWIST1 (twist family bHLH transcription factor 1): Saethre-Chotzen syndrome (ORPHA:794, occasional); Non-syndromic sagittal craniosynostosis (ORPHA:35093, occasional); Non-syndromic bicoronal craniosynostosis (ORPHA:35099, frequent)
- UBAC2 (UBA domain containing 2): Behçet disease (ORPHA:117, occasional)
- VHL (von Hippel-Lindau tumor suppressor): Von Hippel-Lindau disease (ORPHA:892, very rare)
- ZEB2 (zinc finger E-box binding homeobox 2): Large/giant congenital melanocytic nevus (ORPHA:626, occasional)
- ZIC1 (Zic family zinc finger 1): Isolated Dandy-Walker malformation (ORPHA:217, occasional); Non-syndromic bicoronal craniosynostosis (ORPHA:35099, frequent)
- ZIC4 (Zic family zinc finger 4): Isolated Dandy-Walker malformation (ORPHA:217, occasional)

Genes in whose patients this phenotype was looked for and not seen (1):
- NSD1 (nuclear receptor binding SET domain protein 1): Sotos syndrome (OMIM:117550, 0/1)

Identifier: HP:0002516
Synonyms: Intracranial hypertension; Intracranial pressure elevation; Rise in pressure inside skull
Parent terms: is a Abnormality of intracranial pressure
